Organism: Homo sapiens
Source: Harmonizome dataset GO Biological Process Annotations
Set type: biological process
Association: gene-biological process associations from curated gene annotations
Measurement: association by literature curation

Genes (24):
PLA2G4C PNPLA8 PLA2G4D LIPC ENPP2 LIPG PLA2G4A APOA2 ABHD12 PLCG1 SMPD3 PNLIPRP2 INPP5F NAPEPLD PLCG2 SMPDL3B SMPDL3A SMPD4 PLA2G4E SMPD1 PRDX6 PLA2G4F ANGPTL3 ENPP7

Set: phospholipid catabolic process
The chemical reactions and pathways resulting in the breakdown of phospholipids, any lipid containing phosphoric acid as a mono- or diester. (Gene Ontology, GO_0009395)
Link: http://amigo.geneontology.org/amigo/term/GO:0009395
